Gene list: TCF dependent signaling in response to WNT
Species: Homo sapiens
Database: Harmonizome dataset Reactome Pathways 2024
Link: https://reactome.org/PathwayBrowser/#/R-HSA-201681
Set type: pathway
Association: protein-pathway associations from curated pathways
Measurement: association by literature curation

Genes (189):
ADRM1, AKT1, AKT2, AMER1, APC, ASH2L, AXIN1, AXIN2, BCL9, BCL9L, BTRC, CAV1, CBY1, CCDC88C, CDC73, CHD8, CREBBP, CSNK1A1, CSNK1E, CSNK1G2, CSNK2A1, CSNK2A2, CSNK2B, CTBP1, CTNNB1,
CTNNBIP1, CUL3, CXXC4, DACT1, DKK1, DKK2, DKK4, DVL1, DVL2, DVL3, EP300, FRAT1, FRAT2, FZD1, FZD2, FZD4, FZD5, FZD6, FZD8, GSK3B, H2AB1, H2AC14, H2AC18, H2AC20, H2AC4,
H2AC6, H2AC7, H2AJ, H2AX, H2AZ2, H2BC1, H2BC11, H2BC12, H2BC12L, H2BC13, H2BC14, H2BC15, H2BC17, H2BC21, H2BC26, H2BC3, H2BC4, H2BC5, H2BC9, H3-3A, H3-4, H3C15, H3C8, H4C1, HDAC1,
HECW1, KAT5, KLHL12, KMT2D, KREMEN1, KREMEN2, LEF1, LEO1, LGR4, LGR5, LGR6, LRP5, LRP6, MEN1, MYC, PIP5K1B, PPP2CA, PPP2CB, PPP2R1A, PPP2R1B, PPP2R5A, PPP2R5B, PPP2R5C, PPP2R5D, PPP2R5E,
PSMA1, PSMA2, PSMA3, PSMA4, PSMA5, PSMA6, PSMA7, PSMB1, PSMB2, PSMB3, PSMB4, PSMB5, PSMB6, PSMB7, PSMC1, PSMC2, PSMC3, PSMC4, PSMC5, PSMC6, PSMD1, PSMD11, PSMD12, PSMD13, PSMD14,
PSMD2, PSMD3, PSMD6, PSMD7, PSMD8, PYGO1, PYGO2, RBBP5, RBX1, RNF146, RNF43, RPS27A, RSPO1, RSPO2, RSPO3, RSPO4, RUNX3, RUVBL1, RYK, SEM1, SFRP1, SFRP2, SMARCA4, SMURF2, SOST,
SOX13, SOX17, SOX2, SOX3, SOX4, SOX6, SOX7, SOX9, SRY, TCF4, TCF7, TCF7L1, TCF7L2, TERT, TLE1, TLE2, TLE3, TLE4, TNKS, TNKS2, TRRAP, UBA52, UBB, UBC, USP34,
USP8, WIF1, WNT1, WNT3, WNT3A, WNT4, WNT5A, WNT8A, WNT8B, WNT9A, XIAP, XPO1, YWHAZ, ZNRF3
